Gene list: PMC7958140-13073 2021 859 MOESM15 ESM.xlsx-Two fold-Down 2 Fold At 72 Hours Cell Cycle Control And Ribosome Biogenesis
Species: Homo sapiens
Database: Enrichr library Rummagene signatures
Study: PMC7958140
Set type: gene sets mined from supplementary tables of open-access papers
Resource: https://rummagene.com/

Labelled down (209):
POLR1G SHCBP1 RAD51C STAT3 UBE2T MASTL FLT3 H4C2 RBL1 MKI67 KIFC1 PTAR1 NOP14 URB2 PABPC4 EMG1 POLA2 MTHFD2 ZC3H10 CDCA2 TRIM28 NME1 CKS1B CASP2 MCMBP
NUP188 TRIML2 KIF4A H4C3 CDK1 IFRD1 H3-3A CCNA2 RPGRIP1L HEATR1 TIMELESS KIF23 UBXN2A H2BC13 GINS1 H4C8 BRPF1 NDC80 H4C13 CCNB2 H4C15 KNSTRN RTL8B BUB1B H4C9
H4C16 HSPH1 SFT2D2 AURKA DTL SLC4A2 MND1 DLG2 SMC4 MAZ H4C14 UHRF1 SUN1 CHEK1 QARS1 NSA2 RAD51 VAV3 CDC25C USP1 SLC5A3 SLC39A14 KIF4B MIS18A TTK
CDK6 NOC2L TJP1 ZNF606 PLEC CDC25B GNL2 RAD18 KIF20A TIMM17A FANCA TACC3 KIF20B UTP4 PLK1 CDC6 DHX30 MMADHC OAS1 PEG10 PHIP TIPIN H4C4 WNK4 CHCHD2P9
CENPH PRPH MCM9 SPC25 DHFR H2AC20 PRELID3B VIM CDCA5 SPAG5 KIF2C GTPBP4 HELLS FANCD2 SQSTM1 NEK6 CEBPZ GMNN UCK2 AHCTF1 KIF11 H4C6 LRP8 ATAD2 PRIM2
DLGAP5 MAD2L1 HGH1 CCNB1 APOC3 RPS3 BIRC5 TPX2 ECT2 DDX5 RTL8C PABPC3 ANLN H2BC26 KRT80 RTL8A RRM2 UTP20 FIGNL1 SASS6 CCN1 H4C1 CDCA3 SLBP H4C11
POLR1E ARF1 TK1 PBK CKS2 AURKB GNL3L HMOX1 ODC1 CHAF1A CA8 PRC1 TYMS RPL22L1 CDC45 CHCHD2 JAG1 ATXN2 NOC3L RAD54B TOP2A POLA1 PINX1 PYROXD1 H4C5
RPF1 PRIM1 CPAP SACK1D TNFRSF12A LOXL2 KPNA2 ANKRD39 UBE2S ALB CEP55 H2AC21 H4C12 SKA3 HMMR ZWINT SKA1 AEBP2 INCENP KIF22 MKLN1 MYBBP1A CIP2A RRP12 ACSL5
OGFOD1 PSMC3IP H3-5 RIF1 WDR74 DNAAF2 PABPC1 DNMT1 DHFR2
